Compound: Kinome_859
Species: Homo sapiens
Database: DSigDB
Evidence: kinase inhibitor profiling, Roche panel

Targets (14):
- DYRK3 (dual specificity tyrosine phosphorylation regulated kinase 3): Ki 10.0 nM
- CDK5 (cyclin dependent kinase 5): Ki 12.5893 nM
- PIM2 (Pim-2 proto-oncogene, serine/threonine kinase): Ki 12.5893 nM
- CAMK2D (calcium/calmodulin dependent protein kinase II delta): Ki 12.5893 nM
- CDC7 (cell division cycle 7): Ki 12.5893 nM
- RPS6KA5 (ribosomal protein S6 kinase A5): Ki 1.25893 nM
- AKT2 (AKT serine/threonine kinase 2): Ki 12.5893 nM
- AKT3 (AKT serine/threonine kinase 3): Ki 3.98107 nM
- CDK8 (cyclin dependent kinase 8): Ki 12.5893 nM
- PRKG2 (protein kinase cGMP-dependent 2): Ki 7.94328 nM
- PIM1 (Pim-1 proto-oncogene, serine/threonine kinase): Ki 6.30957 nM
- PRKD3 (protein kinase D3): Ki 3.98107 nM
- PRKG1 (protein kinase cGMP-dependent 1): Ki 7.94328 nM
- CDC42BPA (CDC42 binding protein kinase alpha): Ki 7.94328 nM
